# regulation of mitotic metaphase/anaphase transition

Organism: Candida dubliniensis CD36
Source: Gene Ontology annotations
Aspect: biological process
Evidence codes: IEA electronic annotation

Any process that modulates the frequency, rate or extent of the cell cycle process in which a cell progresses from metaphase to anaphase during mitosis, triggered by the activation of the anaphase promoting complex by Cdc20/Sleepy homolog which results in the degradation of Securin.

Genes annotated directly (1):
- SDS24 (Sds24p): acts upstream of or within, IEA

Further genes annotated to more specific terms (10):
- CD36_60210 (ubiquitin-conjugating protein)
- CDC28 (cyclin-dependent serine/threonine-protein kinase)
- CDC5 (polo kinase)
- GLC7 (type 1 serine/threonine-protein phosphatase catalytic subunit)
- GLE2 (RNA export factor)
- IPL1 (aurora kinase)
- MAD2 (spindle checkpoint protein)
- RTS1 (protein phosphatase 2A regulatory subunit)
- SDS22 (type 1 protein phosphatase-activating protein)
- UBC4 (E2 ubiquitin-conjugating protein)

Identifier: GO:0030071
Parent terms: is a regulation of mitotic cell cycle phase transition; is a regulation of metaphase/anaphase transition of cell cycle
Regulates: regulates metaphase/anaphase transition of mitotic cell cycle
Child terms with annotated genes: negative regulation of mitotic metaphase/anaphase transition (4); positive regulation of mitotic metaphase/anaphase transition (7); regulation of mitotic cell cycle spindle assembly checkpoint (4)
